Organism: Homo sapiens
Source: ChEA3 tissue library, innate immunity
Content: genes co-expressed with the factor in samples of this tissue

Co-expressed genes (300):
ZKSCAN7, RP11-320L11.2, ZC3H10, RP11-52I18.1, SLC10A1, LINC00431, FASLG, FAM114A2, RP11-294O2.1, RP11-507M3.1, TRGV7, ELP4, C1orf174, CSNK1A1P1, SLC22A2, SYCP2, TUBA4B, ZCCHC9, RP11-730B22.1, FAM204BP, ZNF619, G2E3, EED, RP11-613C6.4, LYARP1,
DUX4L26, SLC25A14P1, ADAM5, RP11-1072C15.1, PLEKHG4, RP1-281H8.3, OR4F13P, AC016292.3, RP11-277P12.6, TRAJ34, CASP8, RPS3AP3, CTD-2285G11.1, WDCP, TRAJ1, TRAJ5, TRAJ6, TRAJ7, RP11-182J1.11, RP11-204M4.1, TRAJ9, KRTAP10-4, RP11-293G6__B.8, ARL4AP1, CTD-2576D5.3,
TRAJ35, TRAJ18, KRTAP10-7, EIF4A1P12, RP11-751L19.1, RP11-445O16.2, EEF1A1P41, AC016908.1, RP11-613F22.7, FXNP2, ADAD1, ZNF81, TRAJ8, IGLVIVOR22-2, CKBP1, AC073415.2, RP13-150K15.1, RP11-390F4.2, AC131097.4, TRBV2, IDSP1, GLE1, TRIM53BP, RP11-227D13.2, BCL10,
PHB1P6, IRAK4, TMA16P2, RP4-552O12.1, FETUB, TXNDC8, PCDHGB1, BMPR1AP1, KCNE2, SPDYE18, NT5C1B, METTL25, AGMO, RIMKLBP1, CALM1P1, SUV39H2, FDPSP5, GPR4, DUX4, RP11-316K19.3, STYK1, RP11-577H5.1, SLC9B1, RP11-241F15.3, RP11-254B13.4,
DNM1P34, CNTRL, TUBB8P1, AC002310.11, ACTR5, IGHJ3P, RP11-1036F1.1, DYNLL1P4, PMS2P11, CES1P2, AL008723.1, RNF2P1, PLG, RP11-627D16.2, RP11-347H15.3, OR7E21P, PHB1P15, ASIC5, RP11-656G20.1, RP11-98L12.2, TRBVA, RP11-655M14.14, RP4-758J24.4, PTP4A1P3, MYCLP2,
BUB1P1, GS1-388B5.6, AC000041.10, AC091813.2, TRBJ2-6, PRY, PRY2, RFPL4AP6, SPINK4, GNAT3, IGHV2-70, IGKV2-29, ATP5MC1P3, ADAM18, RP11-321E2.2, LCN8, H2BC19P, NAT1, PIGH, ELAC1, PSMA8, RFPL2, RPL23AP64, ZNF582, RP5-837I24.1,
LINC01347, PRELID3B, SLC22A14, BANF1P3, FCRL3, TBPL1, BMS1P4, RP11-274B21.1, AC004980.8, DGKG, BHMT, LRRC18, TRIM4, RP11-313P13.4, RP11-715I4.1, RPL7P21, SPATA2P1, RP11-762H8.2, TPI1P2, RP11-432M8.2, AL135791.1, TRAV4, ZNF17, FAM209B, HORMAD2,
RP11-181C21.4, SF3A3P1, RP11-432M8.5, PEBP1P3, FDPSP1, ZNF831, KPNA1, PPIEL, ITM2A, CPHL1P, RPL21P120, ZNF410, ARL17A, SHMT1P1, AC009413.2, TRGV2, AP003068.18, DUX4L17, ACVR1, RP11-1018J11.1, RP11-540B6.2, AC073464.11, FDPSP4, CDKN2AIP, WBP11P1,
GGT2P, ACTR3C, ZNF491, GNRHR, ARNT, AC090453.1, AC006987.4, RP4-800G7.1, FANCD2P2, TRAJ12, SH2D1A, ANKMY1, DFFBP1, PIDD1, RPL12P27, ZNF614, USP28, RP11-15B17.2, TRMT61B, RP11-616L12.4, UCKL1, DDX20, RFPL3S, RP11-809N15.3, CCNE2,
TRBJ2-2P, TRNT1, ZNF747, SP140, TTPA, MOB1A, GNAI2P1, MFSD8, ZNF225, NECAP1, PLEKHG7, ZNF808, ANAPC10, MIOS, APIP, CTD-2331H12.8, CCDC77, ITSN2, RNF6, PIGY, ELF1, P2RX5-TAX1BP3, FKBP6, NUP54, GAPDHP28,
ZNF655, SNAP29, IGKV3D-20, HARBI1, LRRC37A9P, CD8A, ADAM28, LINS1, CDC5L, H2BC27P, HNRNPA1P60, RP11-428G5.7, ZCCHC4, TMPRSS3, LRR1, THADA, PATE4, EMSY, WNT16, ZNF547, PLA2G2F, RECQL, CTD-2623N2.3, ZNF574, MRRF,
UMODL1, MROH7-TTC4, RP3-337H4.6, CFTR, DTHD1, RPL7L1P10, CHP2, ALG6, RP11-2J18.1, RP11-989E6.11, MANEA, CTD-2245F17.3, PSMC2, COG2, PZP, LPXN, RP11-244H3.4, MRPL50, TASL, LPO, CDH12P2, NBR2, M6PR, PPWD1, ZNF350

Transcription factor: ZNF235 (zinc finger protein 235)
